# dTTP biosynthetic process

Organism: Aspergillus nidulans FGSC A4
Source: Gene Ontology annotations
Aspect: biological process
Evidence codes: IBA biological aspect of ancestor; IEA electronic annotation

The chemical reactions and pathways resulting in the formation of dTTP, deoxyribosylthymine triphosphate.

Genes annotated directly (3):
- ANIA_07028 (uncharacterized protein): involved in, IEA
- ANIA_08213 (bifunctional thymidylate/uridylate kinase): involved in, IBA
- ANIA_11124 (putative dUTPase): involved in, IBA

Identifier: GO:0006235
Synonyms: dTTP anabolism; dTTP biosynthesis; dTTP formation; dTTP synthesis
Parent terms: is a deoxyribonucleoside triphosphate biosynthetic process; is a pyrimidine deoxyribonucleoside triphosphate biosynthetic process; is a pyrimidine deoxyribonucleotide biosynthetic process; is a dTTP metabolic process
